Organism: Homo sapiens
Source: Enrichr library ARCHS4 Kinases Coexp
Set type: genes whose expression correlates most with the named gene across public RNA-seq samples
Resource: http://amp.pharm.mssm.edu/archs4

Genes (299):
AARS1, AHCY, AK2, ALDH18A1, ALDOA, ALYREF, ANKRD52, ANLN, ANP32A, ANP32B, ANXA5, ARHGAP11A, ARHGDIA, ATAD2, ATAD3A, ATP1A1, ATXN2L, BIRC7, BLTP2, BOP1, BSG, BUB1B, C1QBP, CABLES1, CAD,
CALR, CBX3, CCAR2, CCNA2, CCNF, CCT3, CCT4, CCT5, CCT6A, CCT7, CDC20, CDC25A, CDC45, CDC6, CDCA4, CDCA5, CDCA8, CDT1, CENPO, CERS2, CHAF1A, CHERP, CHTF18, CIZ1, CKAP5,
CLPTM1L, CLUH, CNOT1, CRTAP, CSE1L, CSPG4, CTNNB1, CTPS1, DAZAP1, DDB1, DDX11, DEK, DHFR, DHX9, DTL, DYNC2I2, E2F1, EEF1G, EEF2, EFTUD2, EIF3B, EIF3C, EIF4G1, EIF4H, EIF5A,
ENTR1, ESPL1, ETF1, EXO1, EXOC3, FANCA, FANCI, FEN1, FKBP4, FOXM1, FUS, GALNT2, GANAB, GAPDH, GART, GCN1, GLO1, GPI, GSTP1, H2AX, HASPIN, HCFC1, HDAC1, HDGF, HNRNPAB,
HNRNPF, HNRNPL, HNRNPUL1, HSPA9, HSPD1, IARS2, ICMT, IGLV2-28, ILF3, IMPDH2, INCENP, IPO4, IPO5, IPO7, IQGAP3, IRAK1, JPT2, KHSRP, KIF11, KIF20A, KIF22, KIF2C, KIF4A, KIFC1, KPNB1,
KRTAP19-1, LIG1, LMNB1, LMNB2, LONP1, LRRC59, MAGEA3, MAGEC1, MAZ, MCM10, MCM2, MCM3, MCM4, MCM5, MCM6, MCM7, MDC1, MITF, MKI67, MLANA, MLEC, MRPL12, MTA2, MTHFD1, MYBBP1A,
MYBL2, MYO19, NCAPD2, NCAPD3, NCAPG, NCAPG2, NEMP1, NME2, NOC2L, NOLC1, NOMO1, NONO, NOP14, NQO1, NSD2, NSUN2, NUP153, NUP188, NUP205, NUP210, OCA2, ORC1, P4HB, PA2G4, PAICS,
PARP1, PBK, PCNA, PDIA4, PDIA6, PES1, PHACTR1, PHB1, PHB2, PHF19, PIP5K1A, PKM, PKMYT1, PKN3, PLOD3, PMEL, POFUT1, POLD1, POLD2, POLE, POM121, PPIA, PPM1G, PRKCSH, PRKDC,
PRMT1, PRMT5, PRPF19, PRPF8, PRRC2A, PSMD2, PSMD3, PTBP1, PYCR1, RACGAP1, RAD23B, RAD54L, RANBP1, RANGAP1, RAVER1, RCC1, RCC2, RECQL4, RFWD3, RNF40, RPA1, RPL12, RPL4, RPL7A, RPL8,
RPLP0, RPS17, RRM1, RRM2, RRP1B, SAE1, SCARB1, SENP3, SERBP1, SF3B2, SF3B3, SHMT2, SLC1A5, SLC24A5, SLC39A7, SLC4A2, SMARCD1, SMARCD2, SMC1A, SMC4, SMG5, SMPD4, SND1, SNRNP200, SNRPA,
SNRPB, SOX10, SPAG5, SPINDOC, SRRT, SRSF1, SRSF2, SSRP1, STIP1, SZRD1, TARS1, TCF19, TCF3, TFAP2A, TFDP1, THOP1, TICRR, TIMELESS, TK1, TMPO, TOPBP1, TPX2, TRAF7, TRAP1, TRIM28,
TRIP13, TRPM1, TTLL12, TUBA1B, TUFM, TYMS, TYR, TYRP1, U2AF2, UBA2, UBAP2L, UBE2S, UBE3C, USP5, VARS1, WDR5, XPO5, XPOT, XRCC6, YARS1, YBX1, ZNF367, ZNF598, ZWINT

Gene list: CDK2 human kinase ARCHS4 coexpression
